spontaneous reversal variant
Caenorhabditis elegans, WormBase phenotype annotations

Any variation in the processes that govern spontaneous backward locomotion compared to control.

Identifier: WBPhenotype:0001505
Parent terms: is a reversal variant
Child terms with annotated genes: spontaneous reversal rate variant (23)

Genes whose perturbation gives this phenotype (1):
- daf-2 (Insulin-like receptor subunit beta;Protein kinase domain-containing protein;receptor protein-tyrosine kinase): (allele) WBPaper00051132

Further genes annotated to more specific terms (23):
- adsl-1 (Adenylosuccinate lyase)
- ctl-2 (Peroxisomal catalase 1)
- daf-7 (Dauer larva development regulatory growth factor daf-7)
- eat-16 (RGS domain-containing protein;Regulator of G-protein signaling 7)
- egl-10 (Regulator of G-protein signaling egl-10)
- flp-20 (FMRF-Like Peptide)
- glc-1 (Glutamate-gated chloride channel alpha)
- glr-1 (Glutamate receptor 1)
- goa-1 (Guanine nucleotide-binding protein G(o) subunit alpha)
- marc-6 (RING-type E3 ubiquitin transferase)
- mec-10 (Degenerin mec-10)
- mec-4 (Degenerin mec-4)
- nlg-1 (Carboxylesterase type B domain-containing protein;Neuroligin-1)
- ocrl-1 (Rho-GAP domain-containing protein)
- pdf-1 (Pigment dispersing factor homolog pdf-1)
- pdfr-1 (Calcitonin receptor-like protein 1)
- rig-3 (Neuronal immunoglobulin domain-containing protein rig-3)
- rsbp-1 (Abi_C domain-containing protein)
- sel-11 (E3 ubiquitin-protein ligase hrd-1)
- unc-7 (Innexin;Innexin unc-7)
- unc-9 (Innexin;Innexin unc-9)
- Y54G11A.22
- Y54G11A.24
